Organism: Bos taurus
Source: Gene Ontology annotations
Aspect: molecular function
Evidence codes: IEA electronic annotation

Genes annotated directly (2):
- PROX1 (prospero homeobox 1): enables, IEA
- RXRA (retinoid X receptor alpha): enables, IEA

GO term: DNA binding domain binding
Binding to a protein's DNA binding domain (DBD).
Identifier: GO:0050692
Synonyms: DBD binding
Parent terms: is a protein domain specific binding
